Organism: Gallus gallus
Source: Gene Ontology annotations
Aspect: molecular function
Evidence codes: IBA biological aspect of ancestor; IEA electronic annotation

Genes annotated directly (1):
- ADPRM: enables, IEA; IBA

GO term: CDP-glycerol diphosphatase activity
Catalysis of the reaction: CDP-glycerol + H2O = sn-glycerol 3-phosphate + CMP + 2 H+.
Identifier: GO:0047734
Synonyms: CDP-glycerol pyrophosphatase activity
Parent terms: is a pyrophosphatase activity
